# Hypoglycemic encephalopathy

Organism: Homo sapiens
Source: Human Phenotype Ontology gene annotations

Brain damage related to a lowering of blood glucose below a critical level (around 30 mg/dl), which may lead to confusion, lethargy and delirium followed by seizures and coma. Prolonged hypoglycemia may lead to irreversible brain damage.

Genes with this phenotype in their diseases (3):
- HADH (hydroxyacyl-CoA dehydrogenase): 3-hydroxyacyl-CoA dehydrogenase deficiency (OMIM:231530); Hyperinsulinism due to short chain 3-hydroxylacyl-CoA dehydrogenase deficiency (ORPHA:71212, very frequent)
- ACADS (acyl-CoA dehydrogenase short chain): Short chain acyl-CoA dehydrogenase deficiency (ORPHA:26792, occasional)
- CPT2 (carnitine palmitoyltransferase 2): Carnitine palmitoyl transferase II deficiency, severe infantile form (ORPHA:228305, occasional)

Identifier: HP:0006929
Parent terms: is a Encephalopathy
